Organism: Homo sapiens
Source: Enrichr library Rare Diseases GeneRIF Gene Lists
Set type: genes associated with a disease
Resource: https://www.ncbi.nlm.nih.gov/gene/about-generif

Genes (16):
ACADM, AGA, ALG9, AMH, CRYAA, FSHB, GALE, GALK1, GALT, IGF1, MGAT1, NOX1, OCA2, PAH, SLC25A13, UGT8

Gene list: Galactosemia
